Organism: Macaca mulatta
Source: Gene Ontology annotations
Aspect: molecular function
Evidence codes: IEA electronic annotation

Genes annotated directly: enables, IEA (8):
CDC20 CBX8 COMMD3 CDC20B FZR1 UBE2N FBXW7 RING1

Further genes annotated to more specific terms (6):
PEX12, TRIB3, ENTREP1, BTRC, RBCK1, PIN1

GO term: ubiquitin-protein transferase activator activity
Binds to and increases the activity of a ubiquitin-protein transferase.
Identifier: GO:0097027
Parent terms: is a enzyme activator activity; is a ubiquitin-protein transferase regulator activity
Child terms with annotated genes: ubiquitin ligase activator activity (9)
